Organism: Rattus norvegicus
Source: Alliance of Genome Resources disease annotations
Evidence codes: IEA electronic annotation

Associated genes (1):
- Abcb7 (ATP binding cassette subfamily B member 7): implicated via orthology, IEA based on ABCB7 (Hsa); IEA based on ABCB7 (Hsa), ATM1 (Sce), abtm-1 (Cel)

Disease: X-linked sideroblastic anemia with ataxia
A sideroblastic anemia that is characterized by decreased production of hemoglobin and ataxia and has material basis in the mutation in the ABCB7 gene.
Identifier: DOID:0050554
Synonyms: ABCB7-RELATED CONDITION; Anemia, sideroblastic, spinocerebellar ataxia; ASAT; Pagon Bird Detter syndrome; SCAX6; sex-linked hypochromic sideroblastic anemia
Parent terms: is a X-linked recessive disease; is a sideroblastic anemia; is a Spinocerebellar Ataxias
